Organism: Homo sapiens
Source: miEAA, miRTarBase mature

microRNAs (7):
hsa-miR-139-5p, hsa-miR-19b-3p, hsa-miR-21-5p, hsa-miR-26b-5p, hsa-miR-27a-3p, hsa-miR-27b-3p, hsa-miR-30a-5p

microRNA set: DERL1
